# embryo development

Organism: Danio rerio
Source: ZFIN single-gene phenotypes, by affected structure or process
Aspect: biological process
Further genes annotated only to more specific terms: 935

The process whose specific outcome is the progression of an embryo from its formation until the end of its embryonic life stage. The end of the embryonic stage is organism-specific. For example, for mammals, the process would begin with zygote formation and end with birth. For insects, the process would begin at zygote formation and end with larval hatching. For plant zygotic embryos, this would be from zygote formation to the end of seed dormancy. For plant vegetative embryos, this would be from the initial determination of the cell or group of cells to form an embryo until the point when the embryo becomes independent of the parent plant.

Genes whose perturbation gives this phenotype (230):
- abcb6a: (delayed) WT + MO2-abcb6a ZDB-PUB-120111-26
- abcc6a: (disrupted) WT + MO1-abcc6a ZDB-PUB-150124-4; (disrupted) WT + MO1-abcc6a ZDB-PUB-140220-3
- acot13: (delayed) WT + MO1-acot13 ZDB-PUB-170214-169
- adnpa: (delayed) WT + MO1-adnpa ZDB-PUB-121019-39
- adnpb (activity dependent neuroprotector homeobox b): (delayed) WT + MO1-adnpb ZDB-PUB-121019-39
- agap1: (delayed) TU + MO1-agap1 ZDB-PUB-191110-4
- ahi1: (process quality) AB + CRISPR1-ahi1 ZDB-PUB-190406-12
- als2b: (disrupted) WT + MO1-als2b ZDB-PUB-080622-17
- ambra1a: (disrupted) WT + MO1-ambra1a ZDB-PUB-130201-15; (disrupted) WT + MO2-ambra1a ZDB-PUB-130201-15; (disrupted) WT + MO1-ambra1a + MO4-tp53 ZDB-PUB-130201-15; 1 more
- ambra1b (autophagy and beclin 1 regulator 1b): (disrupted) WT + MO2-ambra1b ZDB-PUB-130201-15; (disrupted) AB + MO1-ambra1b ZDB-PUB-140613-2; (disrupted) WT + MO1-ambra1b ZDB-PUB-130201-15; 1 more
- anh: (delayed) anh<m149/m149> (AB) ZDB-PUB-970210-18; (delayed) anh<m403/m403> (AB) ZDB-PUB-970210-18; (delayed) anh<m767/m767> (AB) ZDB-PUB-970210-18
- apc: (decreased rate) apc<hu745/hu745> ZDB-PUB-141024-3
- aplnra: (disrupted) WT + MO4-aplnra ZDB-PUB-091120-66
- aplnrb: (disrupted) WT + MO2-aplnrb ZDB-PUB-070310-9
- appl1: (disrupted) WT + MO2-appl1 ZDB-PUB-080506-13; (disrupted) WT + MO1-appl1 ZDB-PUB-080506-13
- appl2: (disrupted) WT + MO1-appl2 ZDB-PUB-080506-13
- arrb2b: (disrupted) WT + MO1-arrb2b ZDB-PUB-110613-39
- atg5: (disrupted) TU + MO1-atg5 ZDB-PUB-111122-13; (disrupted) TU + MO2-atg5 ZDB-PUB-111122-13
- atp13a2: (disrupted) AB + MO1-atp13a2 + MO4-tp53 ZDB-PUB-121121-18; (disrupted) AB + MO1-atp13a2 ZDB-PUB-121121-18
- atp5if1b (ATP synthase inhibitory factor subunit 1b): (disrupted) WT + MO1-atp5if1b ZDB-PUB-121121-38
- atxn7: (disrupted) AB + MO2-atxn7 ZDB-PUB-121220-1; (disrupted) AB + MO1-atxn7 ZDB-PUB-121220-1
- barx1 (BARX homeobox 1): (delayed) EKW + MO1-barx1 + MO2-barx1 ZDB-PUB-080707-2
- bcl2l10: (disrupted) WT + MO1-bcl2l10 ZDB-PUB-110524-33
- bcl2l16: (disrupted) WT + MO2-bcl2l16 + MO4-tp53 ZDB-PUB-130903-36; (disrupted) WT + MO1-bcl2l16 + MO4-tp53 ZDB-PUB-130903-36
- c3a.1: (disrupted) WT + MO1-c3a.1 ZDB-PUB-140614-2
- ca10a: (disrupted) AB/TL + MO1-ca10a ZDB-PUB-150729-2; (disrupted) AB/TL + CRISPR3-ca10a ZDB-PUB-150729-2; (disrupted) AB/TL + MO2-ca10a ZDB-PUB-150729-2
- ca10b: (disrupted) AB/TL + MO1-ca10b ZDB-PUB-150729-2; (disrupted) AB/TL + MO2-ca10b ZDB-PUB-150729-2; (disrupted) AB/TL + CRISPR1-ca10b ZDB-PUB-150729-2
- ca8: (disrupted) AB + MO2-ca8 ZDB-PUB-121102-22; (disrupted) AB + MO1-ca8 ZDB-PUB-121102-22
- camk1db (calcium/calmodulin dependent protein kinase IDb): (disrupted) WT + MO1-camk1db ZDB-PUB-111129-20
- cand1: (delayed) AB/TU + MO2-cand1 ZDB-PUB-140816-14; (delayed) AB/TU + MO1-cand1 ZDB-PUB-140816-14
- ccnb1: (arrested) ccnb1<ta214/ta214> ZDB-PUB-970210-5
- cdc20: (arrested) cdc20<ta94/ta94> ZDB-PUB-970210-5
- cdc25d: (decreased functionality) WT + MO1-cdc25d ZDB-PUB-120928-30
- cdk5rap3: (arrested) AB + MO2-cdk5rap3 ZDB-PUB-110518-46; (arrested) AB + MO1-cdk5rap3 ZDB-PUB-110518-46
- cdx4: (decreased rate) WT + MO3-cdx4 ZDB-PUB-090929-8
- chd2: (disrupted) WT + MO1-chd2 ZDB-PUB-131218-5
- chd3: (delayed) WT + MO2-chd3 ZDB-PUB-151109-1
- che: (delayed) che<m285/m285> (AB) ZDB-PUB-970210-18
- chek1: (delayed) WT + MO2-chek1 ZDB-PUB-080602-16
- chrdl2: (arrested) WT + MO2-chrdl2 ZDB-PUB-100317-27
- cib2: (delayed) WT + MO1-cib2 ZDB-PUB-121010-37
- cited2: (arrested) AB + MO2-cited2 ZDB-PUB-190807-2; (delayed) AB + MO2-cited2 ZDB-PUB-190807-2; (arrested) AB + MO1-cited2 + MO2-cited2 ZDB-PUB-190807-2; 3 more
- clmpa: (disrupted) WT + MO3-clmpa ZDB-PUB-120105-13; (disrupted) WT + MO2-clmpa ZDB-PUB-120105-13; (disrupted) WT + MO1-clmpa ZDB-PUB-120105-13
- coil: (arrested) WT + MO1-coil ZDB-PUB-100408-9
- coq2: (disrupted) WT + MO1-coq2 ZDB-PUB-130213-4
- crispld2: (disrupted) WT + MO1-crispld2 ZDB-PUB-120815-13; (disrupted) WT + MO3-crispld2 ZDB-PUB-120815-13; (disrupted) WT + MO2-crispld2 ZDB-PUB-120815-13
- ctcf: (disrupted) WT + MO1-ctcf ZDB-PUB-100621-29; (disrupted) WT + MO1-ctcf + MO2-ctcf ZDB-PUB-100621-29
- ctnnb2 (catenin, beta 2): (paedomorphic growth) TU + MO3-ctnnb2 ZDB-PUB-070601-1
- ctnnd1: (disrupted) WIK/AB + MO3-ctnnd1 ZDB-PUB-220824-30
- ctns: (disrupted) ctns<sa14661/sa14661> ZDB-PUB-170216-2; (delayed) ctns<sa14661/sa14661> ZDB-PUB-170216-2
- ctps1a: (delayed) AB + MO1-ctps1a ZDB-PUB-180923-1
- cul2: (disrupted) s843Tg + MO1-cul2 ZDB-PUB-080331-16
- cyp1b1: (delayed) cyp1b1<ucl3/ucl3> (AB) ZDB-PUB-210703-31
- dag1: (delayed) y1Tg + MO1-dag1 ZDB-PUB-110921-31; (delayed) WT + MO1-dag1 ZDB-PUB-020708-4
- dchs1b: (delayed) dchs1b<fh275/fh275> ZDB-PUB-150711-1
- dctn2: (disrupted) WT + MO1-dctn2 ZDB-PUB-090814-9
- dhfr: (arrested) AB/TU + MO1-dhfr ZDB-PUB-120410-1
- dhx33: (delayed) dhx33<sz1/sz1> ZDB-PUB-160908-1
- dhx34: (delayed) WT + MO2-dhx34 ZDB-PUB-110119-26; (delayed) WT + MO1-dhx34 ZDB-PUB-110119-26
- dhx8: (disrupted) EKW + MO1-dhx8 ZDB-PUB-120315-3
- dio2: (delayed) dio2<lv1/lv1> ZDB-PUB-160902-11; (delayed) dio2<lv2/lv2> ZDB-PUB-160902-11; (delayed) WIK + MO1-dio2 ZDB-PUB-080922-20; 1 more
- dio3a (iodothyronine deiodinase 3a): (delayed) WIK + MO1-dio3a ZDB-PUB-140402-2
- dio3b: (delayed) WIK + MO1-dio3b ZDB-PUB-140402-2
- dpm1 (dolichyl-phosphate mannosyltransferase subunit 1, catalytic): (delayed) AB + MO2-dpm1 ZDB-PUB-160614-13
- dpm2 (dolichyl-phosphate mannosyltransferase subunit 2, regulatory): (delayed) AB + MO2-dpm2 ZDB-PUB-160614-13
- drc4: (disrupted) WT + MO1-drc4 ZDB-PUB-110613-39
- drosha: (delayed) drosha<sfc22/sfc22>; s843Tg; sd2Tg ZDB-PUB-180118-15
- dstyk: (delayed) AB/TU + MO1-dstyk ZDB-PUB-130729-8
- dusp4 (dual specificity phosphatase 4): (delayed) WT + MO2-dusp4 ZDB-PUB-080826-43; (delayed) WT + MO1-dusp4 ZDB-PUB-080826-43
- dusp6 (dual specificity phosphatase 6): (arrested) dusp6<um239/um239> ZDB-PUB-180317-1
- eif3c: (disrupted) AB/TU + MO1-eif3c ZDB-PUB-100601-7
- emilin1a: (disrupted) AB + MO1-emilin1a ZDB-PUB-200125-12
- ewsr1a: (delayed) WT + MO1-ewsr1a ZDB-PUB-071009-8
- ewsr1b: (delayed) WT + MO1-ewsr1b ZDB-PUB-071009-8
- fabp3 (fatty acid binding protein 3, muscle and heart): (delayed) WT + MO1-fabp3 ZDB-PUB-130710-132; (delayed) WT + MO2-fabp3 ZDB-PUB-130710-132
- fdx1: (disrupted) WT + MO1-fdx1 ZDB-PUB-151210-3
- fgfbp1a: (decreased rate) WT + MO1-fgfbp1a ZDB-PUB-100420-39
- fkrp: (delayed) y1Tg + MO1-fkrp ZDB-PUB-110921-31
- fktn: (delayed) y1Tg + MO2-fktn ZDB-PUB-110921-31
- flcn: (delayed) AB + MO3-flcn ZDB-PUB-160709-3
- flvcr1: (delayed) WT + MO3-flvcr1 ZDB-PUB-150325-14; (delayed) WT + MO1-flvcr1 ZDB-PUB-150325-14
- foxj1b: (delayed) TU + MO1-foxj1b ZDB-PUB-090319-5
- foxr1: (process quality) foxr1<zf3008/+>; inr10Tg/+ ZDB-PUB-180830-7
- ful: (delayed) ful<m133/m133> (AB) ZDB-PUB-970210-14
- gab1: (arrested) WT + MO1-gab1 ZDB-PUB-180207-22
- gars1: (disrupted) gars1<s266/s266> ZDB-PUB-160325-7
- gart: (delayed) gart<hi3526bTg/hi3526bTg> ZDB-PUB-090706-19; (arrested) gart<hi3526bTg/hi3526bTg> ZDB-PUB-090706-19
- gemin2: (disrupted) AB + MO2-gemin2 ZDB-PUB-071125-4
- ghrl: (delayed) WT + MO1-ghrl ZDB-PUB-090310-14; (delayed) WT + MO2-ghrl ZDB-PUB-090310-14
- git2a: (delayed) AB + MO1-git2a ZDB-PUB-101108-1; (disrupted) AB + MO1-git2a ZDB-PUB-101108-1
- gon4lb: (decreased rate) gon4lb<tu24/tu24> ZDB-PUB-100105-1
- greb1: (disrupted) greb1<zf1050/zf1050> ZDB-PUB-170614-5; (delayed) greb1<zf1050/zf1050> ZDB-PUB-170614-5
- grifin: (delayed) AB + MO1-grifin ZDB-PUB-200115-9
- grk3: (arrested) AB + MO2-grk3 ZDB-PUB-090616-35
- gtpbp3: (disrupted) AB + MO1-gtpbp3 ZDB-PUB-160519-26
- hdac1: (delayed) hdac1<hi1618Tg/hi1618Tg> ZDB-PUB-040920-6
- hells (helicase, lymphoid specific): (process quality) WT + MO3-hells ZDB-PUB-170214-92
- hjv: (disrupted) WT + MO2-hjv ZDB-PUB-110207-19; (disrupted) WT + MO1-hjv ZDB-PUB-110207-19
- hoer: (delayed) hoer<m274/m274> (AB) ZDB-PUB-970210-18; (delayed) hoer<m744/m744> (AB) ZDB-PUB-970210-18
- hoxb7a: (delayed) AB + MO1-hoxb7a ZDB-PUB-150108-5
- hsbp1b: (disrupted) WT + MO1-hsbp1b ZDB-PUB-140303-9; (disrupted) WT + MO1-hsbp1b + MO4-tp53 ZDB-PUB-140303-9; (disrupted) WT + MO2-hsbp1b ZDB-PUB-140303-9; 1 more
- hsd17b4: (disrupted) WT + MO1-hsd17b4 ZDB-PUB-160812-13; (disrupted) WT + MO2-hsd17b4 ZDB-PUB-160812-13
- ids: (disrupted) WT + MO1-ids ZDB-PUB-090921-29
- ift88: (disrupted) WT + MO1-ift88 ZDB-PUB-110613-39
- igf1ra: (delayed) WT + MO2-igf1ra ZDB-PUB-060531-4; (delayed) WT + MO1-igf1ra ZDB-PUB-060531-4; (delayed) WT + MO1-igf1ra + MO2-igf1ra ZDB-PUB-060531-4
- igf1rb: (delayed) WT + MO1-igf1rb + MO2-igf1rb ZDB-PUB-060531-4; (delayed) WT + MO2-igf1rb ZDB-PUB-060531-4; (delayed) WT + MO1-igf1rb ZDB-PUB-060531-4
- ints6: (delayed) ints6<p18ahub> (AB/TU) ZDB-PUB-131204-11
- itih3b.1: (arrested) itih3b.1<uab301/uab301> (EKW) ZDB-PUB-200621-9
- kap: (arrested) kap<ty236a/ty236a> ZDB-PUB-970210-5
- kcnh1a: (disrupted) AB/TU + MO3-kcnh1a ZDB-PUB-120830-39; (disrupted) AB/TU + MO2-kcnh1a ZDB-PUB-120830-39; (disrupted) AB/TU + MO1-kcnh1a ZDB-PUB-120830-39
- kcnh1b: (disrupted) AB/TU + MO3-kcnh1b ZDB-PUB-120830-39; (disrupted) AB/TU + MO1-kcnh1b ZDB-PUB-120830-39; (disrupted) AB/TU + MO2-kcnh1b ZDB-PUB-120830-39
- kcnj10b: (disrupted) TL + MO1-kcnj10b ZDB-PUB-130402-14
- kdm5c: (delayed) WT + MO2-kdm5c ZDB-PUB-100427-27; (delayed) WT + MO1-kdm5c ZDB-PUB-100427-27
- kdm6al: (delayed) WT + MO1-kdm6al ZDB-PUB-070920-10; (delayed) WT + MO2-kdm6al ZDB-PUB-070920-10
- klhl31: (disrupted) s883Tg + MO1-klhl31 ZDB-PUB-090310-18
- klhl40a: (delayed) WT + MO1-klhl40a ZDB-PUB-130709-27
- klhl40b: (delayed) WT + MO1-klhl40b ZDB-PUB-130709-27
- larp7: (disrupted) WT + MO1-larp7 ZDB-PUB-090511-6
- lasp1: (disrupted) AB + MO1-lasp1 + MO2-lasp1 ZDB-PUB-230122-16; (disrupted) AB + MO1-lasp1 + MO2-lasp1 + MO4-tp53 ZDB-PUB-230122-16
- linc.terminator: (arrested) y1Tg + MO1-linc.terminator + MO2-linc.terminator ZDB-PUB-170214-207
- lmo7b: (delayed) WT + MO1-lmo7b ZDB-PUB-081203-21
- lrrc39: (disrupted) s883Tg + MO1-lrrc39 ZDB-PUB-090310-18
- lrrk2: (delayed) AB + MO5-lrrk2 ZDB-PUB-110629-31; (delayed) AB + MO1-lrrk2 + MO2-lrrk2 ZDB-PUB-110629-31; (delayed) AB + MO4-lrrk2 ZDB-PUB-110629-31
- lrsam1: (delayed) TL + MO2-lrsam1 ZDB-PUB-111027-44; (delayed) TL + MO1-lrsam1 ZDB-PUB-111027-44
- mapk3: (delayed) WT + MO2-mapk3 ZDB-PUB-071118-49; (delayed) WT + MO1-mapk3 ZDB-PUB-071118-49
- mcm5: (disrupted) AB + MO1-mcm5 ZDB-PUB-110317-7
- meak7: (delayed) AB + MO1-meak7 ZDB-PUB-200115-9
- mepcea: (disrupted) WT + MO1-mepcea ZDB-PUB-090511-6
- mob1a: (delayed) WT + MO1-mob1a + MO4-tp53 ZDB-PUB-090302-34; (delayed) WT + MO1-mob1a ZDB-PUB-090302-34
- mtor: (delayed) mtor<xu015Gt/xu015Gt> (TL) ZDB-PUB-181107-12
- naa10: (disrupted) WT + MO2-naa10 ZDB-PUB-150808-2; (disrupted) WT + MO1-naa10 ZDB-PUB-150808-2
- nanog: (arrested) nanog<m1435/m1435> ZDB-PUB-171204-8
- nc.rny1: (disrupted) WT + MO1-rny1 ZDB-PUB-110803-17
- ndrg3a: (disrupted) AB + MO1-ndrg3a ZDB-PUB-161110-6
- ndrg3b: (disrupted) AB + MO1-ndrg3b ZDB-PUB-161110-6
- nefla: (delayed) AB + MO1-nefla + MO4-tp53 ZDB-PUB-181221-6; (delayed) AB + MO1-nefla ZDB-PUB-181221-6
- neurl1aa: (delayed) AB/TU + MO1-neurl1aa ZDB-PUB-140816-14; (delayed) AB/TU + MO2-neurl1aa ZDB-PUB-140816-14
- niv: (arrested) niv<tg229/tg229> ZDB-PUB-970210-5
- nkap (NFKB activating protein): (disrupted) nkap<zf3216/zf3216> (AB) ZDB-PUB-191008-1
- nono: (arrested) WT + MO1-nono ZDB-PUB-151109-1
- nr3c1: (disrupted) WT + MO3-nr3c1 ZDB-PUB-110317-12; (disrupted) WT + MO2-nr3c1 ZDB-PUB-110317-12; (delayed) WT + MO2-nr3c1 ZDB-PUB-160709-6; 2 more
- nrg1: (disrupted) AB + MO8-nrg1 ZDB-PUB-170214-13
- ntn1a: (disrupted) y1Tg + MO1-ntn1a ZDB-PUB-090424-28
- ocrl: (disrupted) WT + MO2-ocrl ZDB-PUB-120612-1
- orc1: (disrupted) AB + MO1-orc1 ZDB-PUB-110317-7; (disrupted) AB + MO2-orc1 + MO3-orc1 ZDB-PUB-110317-7
- pappab: (delayed) WT + MO1-pappab ZDB-PUB-130309-13
- pax6b: (paedomorphic growth) WT + MO2-pax6b ZDB-PUB-080306-6; (disrupted) WT + MO2-pax6b ZDB-PUB-080306-6; (disrupted) WT + MO3-pax6b ZDB-PUB-080306-6; 1 more
- pcgf1: (delayed) pcgf1<ul1/ul1> (TU) ZDB-PUB-160722-2; (decreased rate) pcgf1<ul1/ul1> (TU) ZDB-PUB-160722-2
- pdcd10b: (arrested) WT + MO5-pdcd10b ZDB-PUB-100702-18
- pip4k2aa: (disrupted) WT + MO2-pip4k2aa ZDB-PUB-130412-2; (disrupted) WT + MO2-pip4k2aa + MO4-tp53 ZDB-PUB-130412-2
- pitpnaa: (arrested) WT + MO1-pitpnaa ZDB-PUB-100621-10
- pja2: (disrupted) WT + MO1-pja2 ZDB-PUB-171003-3
- plrg1: (disrupted) AB + MO1-plrg1 ZDB-PUB-120907-18
- plt: (arrested) plt<tb216/tb216> ZDB-PUB-970210-5
- pnpla6: (disrupted) WT + MO1-pnpla6 ZDB-PUB-141207-1
- polr1b: (delayed) AB + MO1-polr1b ZDB-PUB-191029-1
- pomt1: (delayed) WT + MO1-pomt1 ZDB-PUB-100518-14
- pomt2: (delayed) WT + MO1-pomt2 ZDB-PUB-100518-14
- prdm5: (process quality) prdm5<hi61Tg/hi61Tg> ZDB-PUB-991102-1
- prpf4: (disrupted) WT + MO1-prpf4 ZDB-PUB-141111-2
- qtman: (disrupted) AB + MO1-gtdc1 ZDB-PUB-170404-16
- rab18a: (delayed) WT + MO2-rab18a ZDB-PUB-110512-8; (delayed) WT + MO1-rab18a ZDB-PUB-110512-8
- rab18b: (delayed) WT + MO2-rab18b ZDB-PUB-110512-8
- racgap1: (arrested) racgap1<ta52a/ta52a> ZDB-PUB-970210-5
- rad21a: (delayed) AB + MO3-rad21a ZDB-PUB-070629-1; (delayed) rad21a<nz171/nz171> (AB) ZDB-PUB-070629-1; (delayed) AB + MO2-rad21a ZDB-PUB-070629-1; 2 more
- rbm22: (disrupted) WT + MO1-rbm22 ZDB-PUB-091221-19
- rest: (decreased rate) WT + MO1-rest ZDB-PUB-100211-3
- rnf111 (ring finger protein 111): (delayed) AB + MO1-rnf111 ZDB-PUB-150127-6
- rnf170 (ring finger protein 170): (disrupted) WT + MO1-rnf170 ZDB-PUB-101201-45
- rnu12: (arrested) WT + MO1-rnu12 ZDB-PUB-071125-18
- rnu6ataca: (arrested) WT + MO1-rnu6ataca ZDB-PUB-071125-18
- rp2: (delayed) AB + MO1-rp2 ZDB-PUB-150703-11
- rpl35 (ribosomal protein L35): (delayed) rpl35<hi258Tg/+> (AB/TU) ZDB-PUB-090106-5
- rpl36a: (process quality) rpl36a<hi10Tg/hi10Tg> ZDB-PUB-991102-1
- rpl5a: (disrupted) AB + MO1-rpl5a ZDB-PUB-160311-5
- rps19: (arrested) AB + MO2-rps19 ZDB-PUB-180328-1
- rrm2b: (disrupted) AB + MO2-rrm2b ZDB-PUB-201002-63; (disrupted) AB + MO1-rrm2b ZDB-PUB-201002-63
- scinla (scinderin like a): (decreased rate) WT + MO1-scinla ZDB-PUB-030319-11
- sema6ba: (delayed) WT + CRISPR1-sema6ba ZDB-PUB-200403-65
- sema6bb: (delayed) WT + CRISPR7-sema6bb ZDB-PUB-200403-65
- sf3b1 (splicing factor 3b, subunit 1): (arrested) sf3b1<b460/b460> + MO2-sf3b1 ZDB-PUB-120510-6
- shank3a: (delayed) WT + MO2-shank3a ZDB-PUB-150418-11
- shank3b: (delayed) shank3b<fdu201/fdu201> (TU) ZDB-PUB-180406-5
- sim1a (SIM bHLH transcription factor 1a): (delayed) WT + MO1-sim1a ZDB-PUB-060517-26
- sit: (delayed) sit<m745/m745> (AB) ZDB-PUB-970210-18
- slc16a2: (disrupted) biu2Tg + MO1-slc16a2 ZDB-PUB-121205-22; (disrupted) biu2Tg + MO2-slc16a2 ZDB-PUB-121205-22
- slc39a7: (delayed) WT + MO1-slc39a7 ZDB-PUB-120823-9
- slc41a1: (disrupted) WT + MO1-slc41a1 ZDB-PUB-130610-43
- slc7a3a: (delayed) slc7a3a<ihb202Tg/ihb202Tg> ZDB-PUB-140819-5
- smo: (disrupted) smo<s294/+> ZDB-PUB-110613-39
- snord118a: (delayed) snord118a<ue501/ue501>; ue503Tg ZDB-PUB-200504-2
- spb: (arrested) spb<to43/to43> ZDB-PUB-970210-5
- sprtn: (delayed) WT + MO1-sprtn ZDB-PUB-170214-288; (delayed) WT + MO1-sprtn ZDB-PUB-191226-35; (delayed) WT + MO2-sprtn ZDB-PUB-170214-288
- supt5h: (delayed) supt5h<fh20/fh20> ZDB-PUB-050930-13
- supt6h: (delayed) supt6h<m313/m313> (AB) ZDB-PUB-970210-18
- swap70b: (disrupted) WT + MO4-swap70b ZDB-PUB-131122-18
- syngap1b: (delayed) WT + MO1-syngap1b ZDB-PUB-150418-11
- taf1: (delayed) taf1<uu1931/uu1931> (AB) ZDB-PUB-190726-3; (delayed) taf1<uu1941/uu1941> (AB) ZDB-PUB-190726-3
- taf3: (decreased rate) WT + MO1-taf3 ZDB-PUB-090929-8
- tafazzin: (arrested) WT + MO3-tafazzin ZDB-PUB-060703-2
- tatdn1: (delayed) AB + MO1-tatdn1 ZDB-PUB-121206-10; (delayed) AB + MO2-tatdn1 ZDB-PUB-121206-10
- tbpl2: (decreased rate) WT + MO1-tbpl2 ZDB-PUB-090929-8
- tcf4: (delayed) AB/TU + MO1-tcf4 + MO2-tcf4 ZDB-PUB-110520-8; (delayed) AB/TU + MO1-tcf4 + MO2-tcf4 + MO4-tp53 ZDB-PUB-110520-8
- tdgf1: (paedomorphic growth) tdgf1<tz257/tz257> ZDB-PUB-070601-1
- thraa: (decreased rate) AB + MO4-thraa ZDB-PUB-160124-1
- thrb (thyroid hormone receptor beta): (decreased rate) AB + MO4-thrb ZDB-PUB-160124-1
- timp2a: (disrupted) WT + MO1-timp2a ZDB-PUB-030527-17
- tiprl: (disrupted) WT + MO2-tiprl ZDB-PUB-120802-13; (disrupted) WT + MO1-tiprl ZDB-PUB-120802-13
- tmem88a (transmembrane protein 88 a): (process quality) y1Tg + MO1-tmem88a ZDB-PUB-170214-3
- tmprss4a: (disrupted) WT + MO1-tmprss4a ZDB-PUB-110613-35; (disrupted) WT + MO2-tmprss4a ZDB-PUB-110613-35
- top2a: (disrupted) top2a<ucd3/ucd3> (AB) ZDB-PUB-111129-29
- trim71: (delayed) WT + MO1-trim71 ZDB-PUB-071001-6
- trnt1: (disrupted) trnt1<hg39/hg39> ZDB-PUB-180305-2; (disrupted) trnt1<hg38/hg38> ZDB-PUB-180305-2
- ttpa (tocopherol (alpha) transfer protein): (disrupted) WT + MO1-ttpa ZDB-PUB-121030-15
- tuba1a: (process quality) WT + MO2-tuba1a ZDB-PUB-100211-4; (process quality) WT + MO1-tuba1a ZDB-PUB-100211-4
- tubg1: (arrested) WT + MO1-tubg1 ZDB-PUB-181115-8
- tulp3: (delayed) AB + MO1-tulp3 + MO4-tp53 ZDB-PUB-201120-123
- tut4: (delayed) WT + MO1-tut4 ZDB-PUB-140917-5
- tut7: (delayed) WT + MO1-tut7 ZDB-PUB-140917-5
- ubap1 (ubiquitin associated protein 1): (disrupted) ml2Tg + MO2-ubap1 ZDB-PUB-190617-5; (disrupted) ml2Tg + MO3-ubap1 ZDB-PUB-190617-5
- ucmab: (disrupted) KOLN + MO1-ucmab ZDB-PUB-110816-20; (disrupted) KOLN + MO2-ucmab ZDB-PUB-110816-20
- uhrf1: (disrupted) AB + MO1-uhrf1 ZDB-PUB-111117-46; (disrupted) AB + MO1-uhrf1 + MO4-tp53 ZDB-PUB-111117-46
- upf1: (delayed) WT + MO1-upf1 ZDB-PUB-110119-26
- usp44 (ubiquitin specific peptidase 44): (disrupted) AB + MO1-usp44 ZDB-PUB-100105-30
- vcp: (delayed) WT + MO2-vcp ZDB-PUB-120503-23
- wwtr1: (arrested) wwtr1<swu46/+> (AB/TU) ZDB-PUB-190105-6; (arrested) wwtr1<swu47/+> (AB/TU) ZDB-PUB-190105-6
- yap1: (delayed) WT + MO2-yap1 ZDB-PUB-130405-1
- ythdf2: (delayed) ythdf2<ch200> (AB) ZDB-PUB-170214-2; (increased duration) ythdf2<ch200> (AB) ZDB-PUB-170214-2
- zeb1b: (disrupted) WT + MO3-zeb1b ZDB-PUB-130801-2
- zeb2b: (disrupted) AB + MO5-zeb2b ZDB-PUB-130322-38

Identifier: GO:0009790
Synonyms: embryogenesis; embryonal development
Parent terms: is a multicellular organism development
Child terms with annotated genes: embryo development ending in birth or egg hatching (271); embryonic pattern specification (34); embryonic cleavage (15); mitotic cell cycle, embryonic (5); embryonic organ development (675); embryonic morphogenesis (780); somite development (91)
